# stmn1b

Organism: Danio rerio
Source: FishEnrichr library GO Biological Process 2018
Set type: genes annotated to a Gene Ontology biological process

Genes (12):
bicdl1, cbx6a, cfap126, gpm6ba, gpm6bb, LOC101885127, ppp1r9a, si:dkey-165a24, stmn1a, stmnd1, ttc17, vangl2
